microRNA set: SYT14
Species: Homo sapiens
Database: miEAA, NPInter mature

microRNAs (8):
- hsa-miR-10b-3p
- hsa-miR-1206
- hsa-miR-148b-3p
- hsa-miR-3145-3p
- hsa-miR-3180-3p
- hsa-miR-4330
- hsa-miR-576-3p
- hsa-miR-655-3p
